Organism: Homo sapiens
Source: miEAA, GO Annotations indirect mature

microRNAs (36):
hsa-let-7b-5p, hsa-miR-1-3p, hsa-miR-101-3p, hsa-miR-101-5p, hsa-miR-105-5p, hsa-miR-124-3p, hsa-miR-1247-5p, hsa-miR-1323, hsa-miR-136-5p, hsa-miR-138-5p, hsa-miR-140-5p, hsa-miR-145-5p, hsa-miR-199a-5p, hsa-miR-206, hsa-miR-3194-3p, hsa-miR-329-3p, hsa-miR-335-5p, hsa-miR-338-5p, hsa-miR-362-3p, hsa-miR-3714, hsa-miR-3910, hsa-miR-4691-5p, hsa-miR-4793-5p, hsa-miR-495-3p, hsa-miR-506-3p,
hsa-miR-515-5p, hsa-miR-5196-3p, hsa-miR-519e-5p, hsa-miR-524-5p, hsa-miR-548o-3p, hsa-miR-5691, hsa-miR-592, hsa-miR-6792-3p, hsa-miR-6805-3p, hsa-miR-6884-3p, hsa-miR-8485

microRNA set: growth plate cartilage chondrocyte growth (GO:0003430)
